Organism: Homo sapiens
Source: Enrichr library DisGeNET
Set type: genes associated with a disease
Resource: https://www.disgenet.org

Genes (23):
CCL3, CCL4, CXCL1, CXCL10, CXCL11, CXCL9, GSTK1, HLA-B, HLA-C, HPGDS, IFNG, IL10, IL1B, LRIT1, MMP10, MMP9, PAM, PRH1, PRH2, SHCBP1, SLCO6A1, TLR1, TNF

Gene set: Glossitis, Benign Migratory
